Disease: Periorbital Edema, CTCAE
Species: Homo sapiens
Database: DisGeNET, all sources
UMLS: C4553313
Class: Finding

Score 0.1 to 0.3 (22):
- CTLA4 (cytotoxic T-lymphocyte associated protein 4)
- ELN (elastin)
- GTF2I (general transcription factor IIi)
- HLA-DPA1 (major histocompatibility complex, class II, DP alpha 1)
- HLA-DPB1 (major histocompatibility complex, class II, DP beta 1)
- LIMK1 (LIM domain kinase 1)
- MYD88 (MYD88 innate immune signal transduction adaptor)
- PRTN3 (proteinase 3)
- PSMB4 (proteasome 20S subunit beta 4)
- PSMB9 (proteasome 20S subunit beta 9)
- RFC2 (replication factor C subunit 2)
- TNFRSF1A (TNF receptor superfamily member 1A)
- CLIP2 (CAP-Gly domain containing linker protein 2)
- LTBP4 (latent transforming growth factor beta binding protein 4)
- BAZ1B (bromodomain adjacent to zinc finger domain 1B)
- GTF2IRD1 (GTF2I repeat domain containing 1)
- PIEZO1 (piezo type mechanosensitive ion channel component 1 (Er blood group))
- PTPN22 (protein tyrosine phosphatase non-receptor type 22)
- TBL2 (transducin beta like 2)
- POMP (proteasome maturation protein)
- CCBE1 (collagen and calcium binding EGF domains 1)
- SUMF1 (sulfatase modifying factor 1)
